microRNA set: GO0060711 labyrinthine layer development
Species: Mus musculus
Database: miEAA, miRWalk GO mature

microRNAs (6):
- mmu-miR-149-5p
- mmu-miR-181a-5p
- mmu-miR-324-3p
- mmu-miR-34b-5p
- mmu-miR-466h-5p
- mmu-miR-758-3p
